Organism: Homo sapiens
Source: GTRD 20.06 (part 1 of 11)
Method: at least one ChIP-seq meta-cluster of the factor in the promoter, -1000 to +100 bp from the transcription start site

Bound genes (30444):
5S_rRNA 7SK A1BG A1BG-AS1 A1CF A2M A2M-AS1 A2ML1 A3GALT2 A4GALT AAAS AACS AACSP1 AADAT AAGAB AAK1 AAMDC AAMP AANAT AAR2 AARD AARS1 AARS2 AARSD1 AASDH
AASDHPPT AASS AATBC AATF ABALON ABAT ABCA1 ABCA10 ABCA11P ABCA13 ABCA15P ABCA17P ABCA2 ABCA3 ABCA4 ABCA5 ABCA6 ABCA7 ABCA8 ABCA9 ABCB1 ABCB10 ABCB11 ABCB4 ABCB5
ABCB6 ABCB7 ABCB8 ABCB9 ABCC1 ABCC10 ABCC11 ABCC12 ABCC13 ABCC3 ABCC4 ABCC5 ABCC5-AS1 ABCC8 ABCC9 ABCD1 ABCD1P2 ABCD2 ABCD3 ABCD4 ABCE1 ABCF1 ABCF2 ABCF3 ABCG1
ABCG2 ABCG4 ABCG5 ABCG8 ABHD1 ABHD10 ABHD11 ABHD12 ABHD12B ABHD13 ABHD14A ABHD14A-ACY1 ABHD14B ABHD15 ABHD16A ABHD16B ABHD17A ABHD17B ABHD17C ABHD18 ABHD2 ABHD3 ABHD4 ABHD5 ABHD6
ABHD8 ABI1 ABI2 ABI3 ABI3BP ABITRAM ABL1 ABL2 ABLIM1 ABLIM2 ABLIM3 ABO ABR ABRACL ABRAXAS1 ABRAXAS2 ABT1 ABTB1 ABTB2 ABTB3 AC000067.1 AC000068.2 AC000403.1 AC001226.1 AC002059.1
AC002064.1 AC002091.1 AC002094.4 AC002101.1 AC002128.1 AC002128.2 AC002310.2 AC002310.4 AC002347.1 AC002368.1 AC002398.2 AC002401.1 AC002456.1 AC002470.1 AC002472.1 AC002480.1 AC002480.4 AC002511.1 AC002551.1 AC002558.3 AC002563.1 AC003035.2 AC003043.1 AC003070.1 AC003092.1
AC003101.2 AC003102.1 AC003688.2 AC003965.2 AC003982.1 AC003986.1 AC003986.2 AC003986.3 AC003991.1 AC004053.1 AC004054.1 AC004080.2 AC004080.4 AC004156.1 AC004223.2 AC004233.1 AC004233.2 AC004233.3 AC004253.1 AC004253.2 AC004257.1 AC004263.1 AC004461.2 AC004466.1 AC004466.2
AC004466.3 AC004471.1 AC004471.2 AC004522.3 AC004528.1 AC004528.2 AC004542.1 AC004542.2 AC004584.1 AC004584.3 AC004597.1 AC004637.1 AC004672.2 AC004706.1 AC004754.1 AC004771.2 AC004771.3 AC004771.4 AC004801.3 AC004801.5 AC004803.1 AC004817.3 AC004825.2 AC004832.4 AC004837.3
AC004839.2 AC004854.2 AC004882.2 AC004895.1 AC004908.2 AC004973.1 AC005005.3 AC005013.1 AC005021.1 AC005082.1 AC005096.1 AC005154.3 AC005162.2 AC005197.1 AC005224.1 AC005224.2 AC005225.2 AC005229.4 AC005253.1 AC005256.1 AC005262.2 AC005277.1 AC005280.1 AC005288.1 AC005306.1
AC005307.1 AC005323.1 AC005324.5 AC005329.2 AC005329.3 AC005332.1 AC005332.2 AC005332.4 AC005339.1 AC005342.1 AC005342.2 AC005355.1 AC005379.1 AC005381.1 AC005383.1 AC005387.2 AC005394.1 AC005486.1 AC005520.5 AC005523.1 AC005523.2 AC005537.1 AC005540.1 AC005544.1 AC005546.1
AC005562.1 AC005580.1 AC005586.2 AC005597.1 AC005606.2 AC005609.2 AC005609.5 AC005614.1 AC005618.1 AC005618.2 AC005625.1 AC005632.3 AC005696.1 AC005696.2 AC005703.4 AC005722.4 AC005726.1 AC005726.2 AC005726.5 AC005736.2 AC005740.4 AC005746.1 AC005746.2 AC005757.1 AC005759.1
AC005776.2 AC005779.1 AC005779.2 AC005785.1 AC005786.2 AC005789.1 AC005828.3 AC005828.4 AC005837.4 AC005856.1 AC005899.8 AC005901.1 AC005920.1 AC005920.3 AC005920.4 AC005944.1 AC005954.2 AC005972.1 AC005972.3 AC006003.1 AC006017.1 AC006026.3 AC006027.1 AC006058.3 AC006065.3
AC006065.4 AC006076.1 AC006111.1 AC006111.2 AC006111.3 AC006115.1 AC006116.9 AC006157.1 AC006205.1 AC006213.2 AC006238.1 AC006299.1 AC006357.1 AC006435.1 AC006435.3 AC006441.1 AC006441.3 AC006449.1 AC006449.2 AC006449.6 AC006450.1 AC006450.2 AC006483.2 AC006504.7 AC006511.4
AC006538.1 AC006538.3 AC006547.2 AC006581.1 AC006581.2 AC006947.1 AC006967.2 AC006974.1 AC006974.2 AC007014.2 AC007029.1 AC007036.1 AC007036.3 AC007100.1 AC007114.2 AC007193.1 AC007220.1 AC007223.1 AC007250.1 AC007278.1 AC007283.1 AC007292.2 AC007292.3 AC007314.1 AC007333.1
AC007336.2 AC007375.3 AC007384.1 AC007405.2 AC007405.3 AC007448.3 AC007463.1 AC007491.1 AC007493.2 AC007540.1 AC007556.1 AC007563.1 AC007563.2 AC007570.1 AC007637.1 AC007656.2 AC007663.3 AC007663.4 AC007686.2 AC007686.3 AC007728.3 AC007731.3 AC007780.1 AC007786.2 AC007786.3
AC007787.1 AC007834.1 AC007878.1 AC007879.3 AC007881.2 AC007881.3 AC007906.1 AC007922.3 AC007923.4 AC007950.2 AC007952.4 AC007953.1 AC007991.2 AC007991.3 AC007993.2 AC008026.3 AC008060.2 AC008060.4 AC008063.2 AC008083.4 AC008115.1 AC008115.2 AC008115.3 AC008121.3 AC008154.1
AC008250.2 AC008280.3 AC008395.1 AC008403.3 AC008406.1 AC008406.3 AC008438.2 AC008443.3 AC008443.4 AC008494.3 AC008525.2 AC008537.2 AC008543.5 AC008555.3 AC008567.2 AC008569.1 AC008569.2 AC008572.1 AC008592.4 AC008608.2 AC008622.2 AC008632.1 AC008635.1 AC008641.1 AC008659.1
AC008662.1 AC008667.1 AC008667.3 AC008667.4 AC008686.1 AC008700.1 AC008734.2 AC008735.1 AC008735.2 AC008735.4 AC008736.2 AC008738.1 AC008738.3 AC008738.5 AC008738.6 AC008738.7 AC008741.1 AC008750.5 AC008753.2 AC008760.2 AC008761.1 AC008763.1 AC008764.3 AC008764.5 AC008764.6
AC008764.7 AC008799.2 AC008808.1 AC008808.2 AC008840.1 AC008870.3 AC008875.1 AC008878.3 AC008878.4 AC008894.1 AC008895.1 AC008897.2 AC008906.2 AC008937.1 AC008991.1 AC008992.1 AC008993.3 AC009034.1 AC009041.1 AC009041.3 AC009041.4 AC009053.2 AC009061.1 AC009063.1 AC009065.1
AC009065.5 AC009065.6 AC009086.2 AC009088.1 AC009088.2 AC009088.3 AC009093.2 AC009097.2 AC009097.3 AC009097.4 AC009102.2 AC009107.1 AC009108.2 AC009118.2 AC009118.3 AC009119.2 AC009120.2 AC009126.1 AC009127.1 AC009133.2 AC009133.3 AC009133.4 AC009148.1 AC009159.1 AC009163.7
AC009166.1 AC009229.2 AC009229.3 AC009242.1 AC009248.2 AC009269.5 AC009271.1 AC009276.1 AC009292.2 AC009309.1 AC009403.2 AC009464.1 AC009487.1 AC009487.3 AC009495.3 AC009505.1 AC009509.2 AC009511.2 AC009522.1 AC009542.1 AC009560.1 AC009570.1 AC009630.2 AC009630.3 AC009686.1
AC009686.2 AC009716.1 AC009720.1 AC009743.1 AC009812.1 AC009831.1 AC009831.3 AC009950.1 AC009951.5 AC009955.3 AC009955.4 AC009961.1 AC009970.1 AC010082.1 AC010132.4 AC010145.1 AC010163.1 AC010196.1 AC010198.1 AC010201.1 AC010205.1 AC010223.1 AC010247.2 AC010267.1 AC010271.2
AC010273.2 AC010300.1 AC010319.3 AC010319.5 AC010320.1 AC010320.3 AC010325.2 AC010326.3 AC010327.5 AC010328.1 AC010333.3 AC010335.1 AC010336.1 AC010336.2 AC010336.3 AC010336.6 AC010401.2 AC010422.2 AC010463.2 AC010463.3 AC010487.3 AC010504.1 AC010525.1 AC010531.3 AC010536.2
AC010536.3 AC010542.4 AC010542.5 AC010551.1 AC010551.3 AC010618.2 AC010624.2 AC010632.1 AC010641.1 AC010654.1 AC010719.1 AC010729.2 AC010735.2 AC010761.2 AC010761.5 AC010761.6 AC010834.1 AC010883.1 AC010907.2 AC010913.1 AC010969.1 AC010973.2 AC010976.1 AC010980.1 AC010997.2
AC010997.3 AC010997.5 AC010999.1 AC011257.1 AC011333.1 AC011374.1 AC011379.1 AC011442.1 AC011445.1 AC011445.2 AC011450.1 AC011455.1 AC011456.1 AC011461.1 AC011462.2 AC011465.1 AC011466.1 AC011466.3 AC011468.1 AC011468.5 AC011471.2 AC011472.3 AC011473.1 AC011474.2 AC011479.2
AC011481.1 AC011484.1 AC011491.2 AC011491.3 AC011495.2 AC011495.3 AC011498.1 AC011498.3 AC011498.6 AC011500.3 AC011509.2 AC011510.1 AC011516.1 AC011603.3 AC011611.2 AC011676.1 AC011676.4 AC011700.1 AC011726.2 AC011726.3 AC011747.2 AC011815.1 AC011815.2 AC011840.3 AC011840.4
AC011933.2 AC011933.4 AC011939.2 AC012055.1 AC012073.1 AC012150.1 AC012150.2 AC012181.1 AC012181.2 AC012184.1 AC012306.2 AC012307.1 AC012313.7 AC012313.9 AC012317.1 AC012322.1 AC012358.1 AC012358.3 AC012363.1 AC012368.1 AC012370.1 AC012409.1 AC012442.2 AC012451.1 AC012456.2
AC012485.1 AC012506.1 AC012508.1 AC012508.2 AC012511.1 AC012513.1 AC012531.1 AC012574.1 AC012615.1 AC012615.2 AC012615.4 AC012615.5 AC012668.2 AC012676.1 AC012676.3 AC013356.3 AC013356.4 AC013394.1 AC013403.2 AC013451.2 AC013480.1 AC013553.3 AC013565.3 AC013726.1 AC013731.1
AC013733.1 AC013762.1 AC015468.3 AC015574.1 AC015660.3 AC015712.1 AC015712.7 AC015722.2 AC015726.2 AC015795.1 AC015802.1 AC015802.4 AC015813.1 AC015813.4 AC015818.2 AC015819.1 AC015819.2 AC015849.2 AC015849.3 AC015849.4 AC015853.1 AC015853.2 AC015871.4 AC015878.2 AC015909.3
AC015911.2 AC015912.1 AC015912.3 AC015917.2 AC015967.1 AC016027.1 AC016027.3 AC016168.1 AC016229.2 AC016257.1 AC016396.2 AC016405.1 AC016405.2 AC016526.4 AC016556.1 AC016588.1 AC016590.1 AC016590.3 AC016700.3 AC016735.1 AC016737.2 AC016738.1 AC016745.2 AC016747.3 AC016773.1
AC016822.1 AC016831.1 AC016831.6 AC016876.3 AC016877.3 AC016957.2 AC016999.1 AC017015.2 AC017053.1 AC017074.2 AC017083.1 AC017100.1 AC017104.1 AC017104.3 AC017116.1 AC018358.1 AC018359.1 AC018521.4 AC018521.6 AC018521.7 AC018529.1 AC018541.1 AC018553.1 AC018553.2 AC018557.1
AC018558.1 AC018558.2 AC018607.1 AC018635.2 AC018638.6 AC018653.1 AC018653.3 AC018680.1 AC018685.2 AC018690.1 AC018695.4 AC018695.6 AC018730.1 AC018731.1 AC018755.1 AC018761.2 AC018761.3 AC018761.4 AC018766.1 AC018809.1 AC018814.1 AC018878.1 AC018904.2 AC018926.1 AC018926.2
AC019103.1 AC019118.2 AC019130.1 AC019131.1 AC019131.2 AC019197.1 AC019209.1 AC019254.1 AC019254.2 AC019257.2 AC019349.1 AC020551.1 AC020558.1 AC020558.2 AC020656.2 AC020658.5 AC020659.2 AC020743.1 AC020743.2 AC020743.3 AC020765.2 AC020891.1 AC020891.3 AC020897.1 AC020900.1
AC020907.4 AC020908.2 AC020910.5 AC020922.3 AC020922.4 AC020928.2 AC020931.1 AC020934.2 AC020978.1 AC020978.4 AC020978.6 AC021016.3 AC021087.4 AC021134.1 AC021188.1 AC021242.3 AC021422.1 AC021439.1 AC021491.1 AC021491.3 AC021534.1 AC021549.1 AC021594.1 AC021594.2 AC021678.2
AC021713.1 AC021739.2 AC021739.5 AC021860.1 AC022007.1 AC022034.4 AC022087.1 AC022098.2 AC022098.4 AC022113.1 AC022144.1 AC022146.2 AC022148.1 AC022150.1 AC022154.1 AC022167.1 AC022167.2 AC022182.1 AC022182.2 AC022188.1 AC022201.2 AC022211.1 AC022364.1 AC022382.1 AC022395.1
AC022400.2 AC022405.1 AC022431.1 AC022509.3 AC022509.4 AC022613.2 AC022613.3 AC022706.1 AC022726.2 AC022762.1 AC022762.2 AC022778.1 AC022784.3 AC022784.6 AC022874.1 AC022893.1 AC022903.1 AC022915.3 AC022916.1 AC022966.1 AC022973.4 AC023034.1 AC023051.1 AC023078.1 AC023128.1
AC023300.1 AC023302.1 AC023310.4 AC023347.1 AC023389.1 AC023469.1 AC023509.3 AC023510.1 AC023511.1 AC023790.2 AC023794.5 AC023813.1 AC023824.1 AC023906.2 AC023983.2 AC024075.3 AC024257.1 AC024267.3 AC024267.6 AC024361.1 AC024361.3 AC024451.4 AC024475.1 AC024560.1 AC024575.1
AC024592.1 AC024614.1 AC024614.4 AC024651.2 AC024884.2 AC024909.1 AC025031.3 AC025031.4 AC025048.1 AC025154.1 AC025162.1 AC025162.2 AC025165.4 AC025171.4 AC025171.5 AC025183.3 AC025257.1 AC025259.1 AC025262.1 AC025265.3 AC025271.4 AC025280.1 AC025280.2 AC025283.2 AC025287.2
AC025287.3 AC025370.1 AC025423.1 AC025437.1 AC025437.3 AC025437.5 AC025442.1 AC025465.4 AC025580.3 AC025752.1 AC025754.1 AC025766.1 AC025810.1 AC025918.1 AC025947.1 AC026124.2 AC026191.1 AC026202.2 AC026202.3 AC026333.3 AC026336.3 AC026347.1 AC026368.1 AC026401.1 AC026401.2
AC026458.2 AC026469.1 AC026470.2 AC026470.3 AC026471.1 AC026471.3 AC026471.4 AC026471.5 AC026495.1 AC026620.1 AC026691.1 AC026726.1 AC026740.1 AC026765.2 AC026770.1 AC026782.1 AC026803.2 AC026950.2 AC026954.3 AC027018.1 AC027020.2 AC027031.1 AC027031.2 AC027088.1 AC027088.2
AC027097.2 AC027243.1 AC027243.2 AC027277.2 AC027279.2 AC027290.1 AC027307.1 AC027307.3 AC027373.1 AC027449.1 AC027575.2 AC027601.3 AC027601.4 AC027644.3 AC027682.2 AC027682.3 AC027682.4 AC027682.5 AC027682.6 AC027801.1 AC027801.4 AC034102.3 AC034102.6 AC034102.7 AC034114.2
AC034187.1 AC034206.1 AC037441.2 AC037459.2 AC039056.2 AC040169.3 AC040170.1 AC040174.1 AC040904.1 AC040914.1 AC040934.1 AC040977.1 AC044802.2 AC044849.1 AC048341.2 AC048344.4 AC048382.1 AC048383.1 AC051619.4 AC051619.7 AC051619.8 AC051649.1 AC053503.4 AC053503.5 AC055716.3
AC055717.2 AC055811.1 AC055811.3 AC055822.1 AC060765.1 AC061709.2 AC061961.1 AC061975.1 AC061975.4 AC063919.1 AC063926.1 AC063944.3 AC063948.1 AC063962.1 AC063965.1 AC063976.1 AC063977.6 AC064801.1 AC064805.1 AC064807.3 AC064834.1 AC064836.2 AC064836.3 AC064853.1 AC066613.1
AC067747.1 AC067750.1 AC067751.1 AC067817.1 AC067817.2 AC067852.3 AC067930.1 AC067930.3 AC067960.1 AC067969.2 AC068014.1 AC068025.1 AC068051.1 AC068134.2 AC068189.1 AC068196.1 AC068205.1 AC068205.2 AC068234.3 AC068286.1 AC068385.1 AC068389.1 AC068389.2 AC068418.1 AC068473.2
AC068473.5 AC068580.1 AC068594.1 AC068700.1 AC068724.1 AC068790.6 AC068790.9 AC068831.6 AC068898.1 AC068987.2 AC068993.2 AC069148.1 AC069185.1 AC069209.1 AC069213.1 AC069234.4 AC069280.1 AC069285.2 AC069287.2 AC069503.1 AC069503.3 AC073046.1 AC073050.1 AC073094.1 AC073133.2
AC073176.1 AC073257.1 AC073263.2 AC073288.2 AC073314.1 AC073342.2 AC073343.2 AC073389.1 AC073389.3 AC073508.3 AC073517.1 AC073578.2 AC073610.2 AC073626.1 AC073655.2 AC073657.1 AC073842.1 AC073842.2 AC073896.4 AC073912.2 AC073957.1 AC073957.2 AC074011.1 AC074029.3 AC074032.1
AC074044.1 AC074050.2 AC074050.4 AC074099.1 AC074138.1 AC074183.1 AC074194.1 AC074212.1 AC074286.1 AC074327.1 AC074389.3 AC076968.1 AC077690.1 AC078776.1 AC078789.1 AC078795.2 AC078802.1 AC078846.1 AC078852.1 AC078852.2 AC078883.2 AC078909.1 AC078909.2 AC078929.1 AC078962.2
AC079031.1 AC079070.1 AC079075.1 AC079171.1 AC079174.1 AC079178.1 AC079305.1 AC079305.3 AC079313.2 AC079336.1 AC079336.4 AC079414.1 AC079447.1 AC079584.1 AC079610.1 AC079612.2 AC079684.1 AC079766.1 AC079779.1 AC079790.1 AC079834.2 AC079907.1 AC079949.1 AC079949.2 AC080013.5
AC080038.2 AC080075.1 AC080078.1 AC080188.1 AC082651.4 AC083801.2 AC083841.2 AC083841.3 AC083843.2 AC083862.2 AC083880.1 AC083900.1 AC084018.1 AC084018.2 AC084024.3 AC084035.1 AC084036.1 AC084082.1 AC084083.1 AC084125.1 AC084125.3 AC084125.4 AC084262.1 AC084291.1 AC084346.1
AC084398.2 AC084781.2 AC084809.1 AC084824.3 AC084864.1 AC084871.1 AC084876.1 AC084879.2 AC087164.1 AC087190.2 AC087190.3 AC087222.1 AC087239.1 AC087257.1 AC087276.2 AC087280.2 AC087289.1 AC087289.2 AC087289.5 AC087292.1 AC087388.1 AC087392.5 AC087393.2 AC087399.1 AC087463.1
AC087481.3 AC087500.2 AC087501.3 AC087501.4 AC087521.3 AC087623.1 AC087623.2 AC087623.3 AC087741.1 AC087741.2 AC087749.2 AC087752.3 AC087752.4 AC087855.1 AC089999.1 AC089999.2 AC090099.1 AC090115.1 AC090116.1 AC090164.2 AC090181.2 AC090206.1 AC090358.1 AC090360.1 AC090377.1
AC090409.1 AC090506.1 AC090510.2 AC090517.2 AC090519.2 AC090527.3 AC090559.2 AC090587.2 AC090589.2 AC090607.5 AC090617.1 AC090617.2 AC090617.3 AC090630.1 AC090696.1 AC090739.1 AC090772.2 AC090774.2 AC090826.2 AC090844.2 AC090907.1 AC090912.1 AC090922.1 AC090948.2 AC090957.1
AC090970.1 AC090970.2 AC090983.1 AC091045.1 AC091059.1 AC091062.1 AC091132.2 AC091133.3 AC091153.2 AC091153.4 AC091167.5 AC091180.3 AC091180.5 AC091212.1 AC091271.1 AC091493.1 AC091544.2 AC091544.4 AC091544.5 AC091564.2 AC091564.3 AC091564.5 AC091564.6 AC091588.1 AC091729.2
AC091814.1 AC091849.2 AC091917.2 AC091946.1 AC091965.1 AC091979.2 AC092067.1 AC092068.1 AC092068.2 AC092112.1 AC092117.1 AC092118.2 AC092119.2 AC092119.3 AC092120.1 AC092127.1 AC092143.2 AC092171.2 AC092171.4 AC092265.1 AC092279.1 AC092295.1 AC092376.1 AC092422.1 AC092431.1
AC092436.3 AC092447.4 AC092468.1 AC092535.4 AC092574.2 AC092611.2 AC092634.4 AC092667.1 AC092675.2 AC092687.2 AC092720.1 AC092746.1 AC092755.1 AC092800.1 AC092803.1 AC092807.3 AC092811.1 AC092944.1 AC092953.2 AC093010.2 AC093152.1 AC093248.1 AC093249.2 AC093334.1 AC093424.1
AC093458.1 AC093459.1 AC093484.2 AC093496.1 AC093503.1 AC093503.2 AC093512.1 AC093520.1 AC093523.1 AC093591.2 AC093620.1 AC093627.3 AC093627.7 AC093642.1 AC093677.2 AC093702.1 AC093732.2 AC093734.1 AC093752.2 AC093766.1 AC093799.1 AC093821.1 AC093833.1 AC093904.1 AC093911.1
AC095057.2 AC096536.2 AC096543.1 AC096649.1 AC096677.2 AC096711.2 AC096745.2 AC096920.1 AC096947.1 AC096992.2 AC096996.2 AC097358.2 AC097372.1 AC097372.2 AC097381.3 AC097451.1 AC097639.1 AC097713.1 AC097724.1 AC098479.1 AC098614.1 AC098649.1 AC098828.2 AC098850.2 AC098859.2
AC098868.1 AC098934.4 AC099063.1 AC099329.1 AC099343.2 AC099398.1 AC099508.1 AC099524.1 AC099541.1 AC099552.3 AC099567.1 AC099681.2 AC099681.3 AC099684.3 AC099753.1 AC099786.1 AC099786.3 AC099811.5 AC100775.1 AC100778.1 AC100778.2 AC100778.3 AC100788.1 AC100791.1 AC100791.2
AC100791.3 AC100793.2 AC100801.1 AC100827.4 AC100830.2 AC100830.3 AC100835.1 AC100847.1 AC100861.2 AC100871.2 AC102953.2 AC103591.3 AC103691.2 AC103702.1 AC103724.3 AC103739.1 AC103769.1 AC103809.1 AC103843.1 AC103855.3 AC103858.2 AC103876.1 AC103952.1 AC104002.3 AC104051.1
AC104113.1 AC104123.1 AC104129.1 AC104151.1 AC104184.1 AC104187.1 AC104365.3 AC104389.5 AC104411.1 AC104417.2 AC104457.2 AC104472.1 AC104506.1 AC104521.1 AC104532.2 AC104534.1 AC104564.2 AC104564.3 AC104564.4 AC104564.5 AC104662.2 AC104667.1 AC104695.3 AC104695.4 AC104794.5
AC104819.3 AC104836.1 AC104961.1 AC104964.2 AC104984.1 AC104984.2 AC104984.5 AC104985.1 AC105020.6 AC105046.1 AC105105.1 AC105137.2 AC105206.1 AC105219.2 AC105219.3 AC105265.4 AC105275.1 AC105389.1 AC105393.1 AC105393.2 AC105935.1 AC105935.2 AC106028.2 AC106028.4 AC106028.5
AC106052.1 AC106739.1 AC106744.1 AC106745.1 AC106789.1 AC106795.3 AC106795.5 AC106799.1 AC106820.3 AC106820.4 AC106864.1 AC106872.9 AC106874.1 AC106875.2 AC106886.3 AC107294.1 AC107294.3 AC107308.1 AC107373.2 AC107375.1 AC107973.1 AC107980.1 AC107982.2 AC108002.1 AC108025.1
AC108058.1 AC108063.1 AC108102.1 AC108134.2 AC108134.3 AC108136.1 AC108142.1 AC108448.1 AC108449.1 AC108449.3 AC108463.2 AC108472.1 AC108488.1 AC108673.2 AC108693.2 AC108721.1 AC108865.1 AC108868.1 AC108868.2 AC109309.1 AC109322.1 AC109349.1 AC109460.1 AC109460.4 AC109462.1
AC109462.2 AC109492.1 AC110048.2 AC110058.1 AC110285.2 AC110285.4 AC110285.5 AC110285.6 AC110760.1 AC110769.1 AC110769.2 AC111152.2 AC111170.2 AC111182.1 AC111194.1 AC112176.1 AC112187.3 AC112219.2 AC112220.2 AC112236.2 AC112484.3 AC112503.1 AC112512.1 AC112693.3 AC112721.2
AC112907.1 AC112907.3 AC113133.1 AC113189.1 AC113194.1 AC113347.4 AC113391.1 AC113391.2 AC113398.2 AC113608.2 AC114271.1 AC114284.1 AC114341.1 AC114488.3 AC114489.1 AC114730.1 AC114730.2 AC114737.3 AC114760.2 AC114781.2 AC114803.1 AC114956.1 AC114956.3 AC115099.1 AC115102.1
AC115618.1 AC115618.2 AC115989.1 AC116021.1 AC116025.2 AC116036.2 AC116348.1 AC116348.3 AC116351.2 AC116366.1 AC116456.1 AC116609.2 AC116667.1 AC116913.1 AC117394.2 AC117498.1 AC117500.3 AC118344.1 AC118553.1 AC118755.1 AC118755.2 AC118758.3 AC119396.1 AC119403.1 AC119427.1
AC119677.1 AC120024.1 AC120114.2 AC120498.2 AC120498.6 AC120498.8 AC120498.9 AC121338.2 AC121757.1 AC121761.2 AC122138.1 AC122688.2 AC122710.1 AC122719.2 AC123595.2 AC123768.2 AC123786.1 AC123905.1 AC123912.1 AC123912.2 AC124016.2 AC124057.1 AC124066.1 AC124067.4 AC124283.1
AC124283.3 AC124319.2 AC124784.1 AC124944.1 AC125257.1 AC125421.2 AC125494.1 AC125494.3 AC125603.1 AC125611.3 AC125613.1 AC126177.3 AC126696.1 AC126755.3 AC126763.1 AC126773.6 AC127002.2 AC127024.2 AC127024.3 AC127024.4 AC127024.5 AC127029.2 AC127459.1 AC127496.2 AC127496.4
AC127496.5 AC127496.6 AC127502.2 AC127521.1 AC127522.1 AC127537.1 AC128687.2 AC128709.1 AC129492.2 AC129510.1 AC129915.3 AC130324.3 AC130343.2 AC130371.1 AC130650.1 AC130895.1 AC131009.2 AC131009.3 AC131212.1 AC131235.3 AC131274.1 AC131274.4 AC131934.1 AC131971.1 AC132217.1
AC132872.1 AC132872.2 AC132872.3 AC132938.1 AC133065.1 AC133550.2 AC133550.3 AC133552.5 AC133634.1 AC133794.1 AC133961.1 AC134043.2 AC134312.1 AC134312.3 AC134312.4 AC134312.6 AC134349.1 AC134508.1 AC134682.1 AC134772.1 AC135012.1 AC135048.2 AC135048.3 AC135050.3 AC135050.4
AC135050.5 AC135166.1 AC135178.2 AC135178.4 AC135279.4 AC135371.1 AC135782.2 AC135782.3 AC136424.2 AC136475.2 AC136475.3 AC136475.4 AC136475.5 AC136475.7 AC136475.9 AC136628.4 AC137590.1 AC137590.2 AC137630.2 AC137630.3 AC137834.2 AC137894.1 AC137932.3 AC137936.1 AC138028.5
AC138028.6 AC138123.1 AC138207.1 AC138207.4 AC138230.1 AC138393.3 AC138466.1 AC138466.3 AC138512.1 AC138761.1 AC138761.2 AC138811.1 AC138904.3 AC138932.2 AC138956.2 AC139100.1 AC139149.1 AC139493.2 AC139530.1 AC139530.3 AC139795.2 AC139887.1 AC139887.3 AC139887.4 AC140118.1
AC140725.1 AC142472.1 AC144450.1 AC144521.1 AC144831.1 AC144836.1 AC145124.1 AC145207.1 AC145207.2 AC145207.6 AC145207.7 AC145285.3 AC145285.6 AC145423.3 AC147067.1 AC147067.2 AC147651.3 AC148477.2 AC211433.2 AC211476.2 AC231533.1 AC233280.1 AC233309.1 AC233701.1 AC233702.7
AC233702.9 AC233728.1 AC233976.1 AC233992.1 AC233992.3 AC234772.2 AC239799.1 AC239800.2 AC239803.1 AC239868.3 AC242426.2 AC242426.3 AC242842.1 AC242988.1 AC243312.1 AC243547.2 AC243571.2 AC243585.2 AC243773.1 AC243773.2 AC243829.1 AC243830.3 AC243960.1 AC243960.3 AC243965.2
AC244100.2 AC244100.4 AC244453.1 AC244453.2 AC244453.3 AC244517.11 AC244517.4 AC244517.7 AC244517.9 AC245014.1 AC245014.3 AC245052.1 AC245060.2 AC245100.6 AC245128.3 AC245140.1 AC245140.2 AC245164.1 AC245519.1 AC245884.1 AC245884.8 AC246680.1 AC254629.1 AC254633.1 ACAA1
ACAA2 ACACA ACACB ACAD10 ACAD11 ACAD8 ACAD9 ACADL ACADM ACADS ACADSB ACADVL ACAN ACAP1 ACAP2 ACAP3 ACAT1 ACAT2 ACBD3 ACBD4 ACBD5 ACBD7 ACCS ACD ACE
ACER1 ACER2 ACER3 ACHE ACIN1 ACKR1 ACKR2 ACKR3 ACKR5 ACLY ACO1 ACO2 ACOT1 ACOT11 ACOT12 ACOT13 ACOT2 ACOT4 ACOT7 ACOT8 ACOT9 ACOX1 ACOX2 ACOX3 ACOXL
ACP1 ACP2 ACP3 ACP4 ACP5 ACP6 ACP7 ACR ACRBP ACRP1 ACSBG1 ACSBG2 ACSF2 ACSF3 ACSL1 ACSL3 ACSL4 ACSL5 ACSL6 ACSL6-AS1 ACSM1 ACSM3 ACSM4 ACSS1 ACSS2
ACSS3 ACTA1 ACTA2 ACTA2-AS1 ACTB ACTBP12 ACTBP14 ACTE1P ACTG1 ACTG1P14 ACTG1P23 ACTG1P25 ACTG2 ACTL6A ACTL6B ACTL7A ACTL8 ACTMAP ACTN1 ACTN1-DT ACTN2 ACTN3 ACTN4 ACTN4P1 ACTR10
ACTR1A ACTR1B ACTR2 ACTR3 ACTR3B ACTR3C ACTR5 ACTR6 ACTR8 ACTRT2 ACTRT3 ACVR1 ACVR1B ACVR1C ACVR2A ACVR2B ACVR2B-AS1 ACVRL1 ACY1 ACY3 ACYP1 ACYP2 AD000671.3 ADA ADA2
ADAD1 ADAD2 ADAD2-AS1 ADAM10 ADAM11 ADAM12 ADAM15 ADAM17 ADAM18 ADAM19 ADAM2 ADAM22 ADAM23 ADAM28 ADAM30 ADAM32 ADAM33 ADAM3A ADAM5 ADAM6 ADAM8 ADAM9 ADAMDEC1 ADAMTS1 ADAMTS10
ADAMTS12 ADAMTS13 ADAMTS14 ADAMTS15 ADAMTS16 ADAMTS16-DT ADAMTS17 ADAMTS18 ADAMTS19 ADAMTS2 ADAMTS20 ADAMTS3 ADAMTS4 ADAMTS5 ADAMTS6 ADAMTS7 ADAMTS7P1 ADAMTS7P3 ADAMTS7P4 ADAMTS9 ADAMTS9-AS1 ADAMTS9-AS2 ADAMTSL1 ADAMTSL2 ADAMTSL3
ADAMTSL4 ADAMTSL4-AS2 ADAMTSL5 ADAP1 ADAP2 ADAR ADARB1 ADARB2 ADARB2-AS1 ADAT1 ADAT2 ADAT3 ADCK1 ADCK2 ADCK5 ADCY1 ADCY10P1 ADCY2 ADCY3 ADCY4 ADCY5 ADCY6 ADCY6-DT ADCY7 ADCY8
ADCY9 ADCYAP1 ADCYAP1R1 ADD1 ADD2 ADD3 ADD3-AS1 ADGB ADGB-DT ADGRA1 ADGRA2 ADGRA3 ADGRA3P1 ADGRB1 ADGRB2 ADGRB3 ADGRD1 ADGRD2 ADGRE1 ADGRE2 ADGRE3 ADGRE5 ADGRF3 ADGRF5 ADGRG1
ADGRG2 ADGRG3 ADGRG4 ADGRG5 ADGRG6 ADGRL1 ADGRL1-AS1 ADGRL2 ADGRL3 ADGRL4 ADGRV1 ADH4 ADH5 ADH5P3 ADH7 ADHFE1 ADI1 ADIPOQ ADIPOR1 ADIPOR2 ADIRF ADISSP ADK ADM ADM2
ADM5 ADNP ADNP-AS1 ADNP2 ADO ADORA1 ADORA2A ADORA2A-AS1 ADORA2B ADORA3 ADPGK ADPGK-AS1 ADPRH ADPRHL1 ADPRM ADPRS ADRA1A ADRA1B ADRA1D ADRA2A ADRA2B ADRA2C ADRB1 ADRM1 ADSL
ADSS1 ADSS2 ADTRP AEBP1 AEBP2 AEN AF038458.2 AF064858.3 AF064860.2 AF067845.4 AF067845.5 AF106564.1 AF111167.1 AF111169.1 AF111169.2 AF111169.3 AF127936.1 AF129075.2 AF129408.1 AF131215.2 AF131216.4 AF186192.3 AF213884.3 AF241728.1 AFAP1
AFAP1-AS1 AFAP1L1 AFAP1L2 AFDN AFF1 AFF2 AFF3 AFF4 AFF4-DT AFG1L AFG2A AFG2B AFG3L1P AFG3L2 AFMID AFTPH AGA AGA-DT AGAP1 AGAP1-IT1 AGAP2 AGAP2-AS1 AGAP3 AGAP4 AGAP5
AGAP6 AGBL1 AGBL2 AGBL3 AGBL4 AGBL5 AGBL5-AS1 AGER AGFG1 AGFG2 AGGF1 AGGF1P6 AGGF1P7 AGGF1P8 AGGF1P9 AGK AGK-DT AGL AGMAT AGMO AGO1 AGO2 AGO3 AGO4 AGPAT1
AGPAT2 AGPAT3 AGPAT4 AGPAT4-IT1 AGPAT5 AGPS AGPS-DT AGR2 AGRN AGRP AGT AGTPBP1 AGTR1 AGTRAP AGXT AHCTF1 AHCY AHCYL1 AHCYL2 AHCYP2 AHCYP7 AHDC1 AHI1 AHI1-DT AHNAK
AHNAK2 AHR AHRR AHSA1 AHSA2P AHSG AHSP AIDA AIDAP2 AIF1 AIF1L AIFM1 AIFM2 AIFM3 AIG1 AIM2 AIMP1 AIMP2 AIP AIPL1 AIRE AIRIM AJ003147.2 AJ006995.1 AJ009632.2
AJ011931.1 AJ239328.1 AJAP1 AJM1 AJUBA AK1 AK2 AK3 AK3P3 AK3P4 AK4 AK5 AK6 AK7 AK8 AK9 AKAIN1 AKAP1 AKAP1-DT AKAP10 AKAP11 AKAP12 AKAP13 AKAP17A AKAP19
AKAP2 AKAP3 AKAP5 AKAP7 AKAP8 AKAP8L AKAP9 AKIP1 AKIRIN1 AKIRIN2 AKNA AKNAD1 AKR1A1 AKR1B1 AKR1B15 AKR1C3 AKR1C7P AKR1D1 AKR1E2 AKR7A2 AKR7L AKT1 AKT1S1 AKT2 AKT3
AKTIP AL008635.1 AL008636.1 AL008638.3 AL008718.2 AL008721.2 AL008733.1 AL020994.1 AL020996.1 AL020997.2 AL021391.1 AL021578.1 AL021707.1 AL021707.3 AL021707.5 AL021707.6 AL021707.7 AL021807.1 AL021878.2 AL022157.1 AL022310.1 AL022313.2 AL022313.3 AL022313.4 AL022315.1
AL022322.1 AL022322.2 AL022323.2 AL022328.1 AL022328.3 AL022329.2 AL022334.2 AL022724.2 AL023284.4 AL023584.1 AL023803.3 AL023806.1 AL023881.1 AL031123.2 AL031186.1 AL031280.1 AL031281.2 AL031289.1 AL031428.1 AL031432.3 AL031587.2 AL031587.4 AL031593.1 AL031600.2 AL031600.3
AL031665.2 AL031666.3 AL031674.1 AL031705.1 AL031709.1 AL031710.2 AL031714.1 AL031733.2 AL031768.1 AL031775.2 AL031848.1 AL031848.2 AL031963.1 AL033384.1 AL033528.2 AL034374.1 AL034376.2 AL034428.1 AL034548.1 AL034550.1 AL035250.2 AL035404.2 AL035420.3 AL035425.2 AL035427.1
AL035701.1 AL049569.1 AL049597.2 AL049612.1 AL049648.1 AL049651.2 AL049780.2 AL049796.1 AL049836.2 AL049840.3 AL049840.4 AL049840.5 AL049870.3 AL049874.3 AL050338.1 AL050343.3 AL050344.1 AL050403.2 AL080251.1 AL080276.2 AL096828.1 AL096828.2 AL096828.3 AL096869.3 AL109614.1
AL109659.2 AL109741.3 AL109811.1 AL109811.4 AL109837.2 AL109933.1 AL109945.1 AL109976.1 AL110292.1 AL110504.1 AL117190.2 AL117328.2 AL117332.1 AL117335.1 AL117348.1 AL117378.2 AL117379.1 AL118508.2 AL118522.1 AL118558.3 AL121578.3 AL121655.1 AL121672.1 AL121672.3 AL121748.1
AL121759.2 AL121760.1 AL121761.1 AL121772.2 AL121796.1 AL121820.2 AL121829.2 AL121845.4 AL121885.1 AL121885.3 AL121890.2 AL121890.3 AL121892.1 AL121894.2 AL121901.1 AL121906.1 AL121944.1 AL121985.1 AL121987.1 AL121989.1 AL121992.2 AL122023.1 AL122035.1 AL122035.2 AL132642.1
AL132655.1 AL132655.2 AL132655.3 AL132711.1 AL132712.1 AL132801.1 AL132819.1 AL132857.1 AL133240.1 AL133268.2 AL133268.3 AL133299.1 AL133330.1 AL133342.1 AL133343.1 AL133346.1 AL133353.1 AL133355.1 AL133372.2 AL133387.1 AL133396.2 AL133406.3 AL133410.2 AL133453.1 AL133492.1

Factor: KMT2A (lysine methyltransferase 2A)
